GO0021955 central nervous system neuron axonogenesis
Homo sapiens, miEAA, miRWalk GO mature

microRNAs (42):
- hsa-let-7c-5p
- hsa-let-7e-5p
- hsa-miR-103a-3p
- hsa-mir-106a
- hsa-mir-106b
- hsa-miR-106b-5p
- hsa-miR-107
- hsa-miR-138-5p
- hsa-miR-141-3p
- hsa-miR-144-3p
- hsa-miR-17-3p
- hsa-miR-17-5p
- hsa-miR-181b-5p
- hsa-miR-18a-5p
- hsa-miR-193a-3p
- hsa-miR-193b-3p
- hsa-miR-19a-3p
- hsa-miR-19b-3p
- hsa-miR-20a-5p
- hsa-miR-21-5p
- hsa-miR-214-3p
- hsa-miR-216a-5p
- hsa-miR-217-5p
- hsa-miR-22-3p
- hsa-miR-221-3p
- hsa-miR-222-3p
- hsa-miR-23a-3p
- hsa-miR-23b-3p
- hsa-miR-24-2-5p
- hsa-miR-26a-5p
- hsa-miR-29a-3p
- hsa-miR-29b-3p
- hsa-miR-320c
- hsa-miR-375-3p
- hsa-miR-494-3p
- hsa-miR-505-3p
- hsa-miR-519a-3p
- hsa-miR-519c-3p
- hsa-miR-519d-3p
- hsa-miR-7-5p
- hsa-miR-92a-3p
- hsa-miR-93-5p
